Organism: Bos taurus
Source: Gene Ontology annotations
Aspect: molecular function
Evidence codes: IEA electronic annotation

Genes annotated directly (1):
- SRXN1: enables, IEA

GO term: sulfiredoxin activity
Catalysis of the reaction: peroxiredoxin-(S-hydroxy-S-oxocysteine) + ATP + 2 R-SH = peroxiredoxin-(S-hydroxycysteine) + ADP + phosphate + R-S-S-R.
Identifier: GO:0032542
Synonyms: peroxiredoxin-(S-hydroxy-S-oxocysteine) reductase activity; sulphiredoxin activity
Parent terms: is a antioxidant activity; is a oxidoreductase activity, acting on a sulfur group of donors
